Organism: Rattus norvegicus
Source: miEAA, miRTarBase mature

microRNAs (1):
- rno-miR-93-5p

microRNA set: Epha4
